# AMP binding

Organism: Danio rerio
Source: Gene Ontology annotations
Aspect: molecular function
Evidence codes: IBA biological aspect of ancestor; IEA electronic annotation

Binding to AMP, adenosine monophosphate.

Genes annotated directly (5):
- acss2l (acyl-CoA synthetase short chain family member 2 like): enables, IEA
- prkag2b (protein kinase, AMP-activated, gamma 2 non-catalytic subunit b): enables, IBA
- acss1 (acyl-CoA synthetase short chain family member 1): enables, IEA
- prkag3b (protein kinase, AMP-activated, gamma 3b non-catalytic subunit): enables, IBA
- prkag2a (protein kinase, AMP-activated, gamma 2 non-catalytic subunit a): enables, IBA

Identifier: GO:0016208
Parent terms: is a adenyl ribonucleotide binding; is a anion binding; is a cation binding
